microRNA set: GO0051893 regulation of focal adhesion assembly
Species: Mus musculus
Database: miEAA, miRWalk GO mature

microRNAs (18):
mmu-miR-541-5p, mmu-miR-9-5p, mmu-miR-34b-5p, mmu-miR-136-5p, mmu-miR-30e-5p, mmu-miR-758-3p, mmu-miR-7b-5p, mmu-miR-297a-5p, mmu-miR-362-5p, mmu-miR-149-5p, mmu-miR-181a-5p, mmu-miR-190a-5p, mmu-miR-17-5p, mmu-miR-15a-5p, mmu-miR-223-3p, mmu-miR-324-3p, mmu-miR-24-3p, mmu-miR-26a-5p
